Organism: Homo sapiens
Source: ChEA3 tissue library, muscle
Content: genes co-expressed with the factor in samples of this tissue

Co-expressed genes (300):
KMT2B, SETD1B, NCOR2, FBRSL1, SRCAP, SETD1A, INTS1, ZC3H4, AHDC1, GIGYF1, RERE, PHF2, SCRIB, NFIC, ULK1, REXO1, EPN1, CCDC97, ZC3H3, ATG2A, KMT2D, CASKIN2, SYMPK, MBD6, TMEM94,
MED25, TAB1, RANBP10, WNK2, PELP1, SCAF1, INTS11, PCIF1, DAB2IP, MGRN1, NPRL3, RNPEPL1, HCFC1, CDK11B, SHANK3, CHERP, GGA3, FBRS, PTPN23, TBC1D17, TSNARE1, BICRA, PHRF1, ANAPC2, TSC2,
SYVN1, PLEKHM2, SP2, ZNF865, CTB-50L17.10, PNPLA7, CAMTA2, BRD4, MYH14, SH2B1, MAP2K7, MAP7D1, TAF4, POLRMT, WASH2P, ASPSCR1, MEF2D, IQSEC1, DENND4B, SBK1, TMEM8B, MIB2, MARK2, BAG6, CRTC1,
DGKZ, CREBBP, CUEDC1, GNA11, MAU2, CELSR2, ZNF592, UBALD1, RFX1, GRK2, NFIX, MED16, SLC2A4RG, CARM1, SPEG, CIZ1, FO538757.1, RPAP1, D2HGDH, CLUH, MLLT6, IGHMBP2, HSF1, TJAP1, MLXIP,
CLASRP, WDTC1, FOXJ2, CIC, USP20, ZER1, PRPF40B, PLEKHH3, DLGAP4, TBC1D10B, PDE4A, ZNF358, ZNF777, ZC3H18, TUT1, EVI5L, SHARPIN, ZNF517, CBFA2T3, RPTOR, ANO8, ZBTB7A, EXD3, WASH6P, PACS2,
DNM2, PPP6R2, BCL9L, CTDSP1, ZSWIM9, ZNF362, CTBP1, CCDC92, EPS15L1, RP11-274B21.3, RABL6, UBE2O, WASH7P, THRA, CASZ1, PRX, LRCH4, AKT1S1, PKD1, USP21, KDM2A, PROB1, ZNF579, ZHX2, MED24,
TMEM201, SPTBN4, TOLLIP, PRPF6, POLL, HNRNPUL2-BSCL2, KLC2, DUSP7, DNAJB2, MAP3K11, ZNF213, CCDC22, RXRA, EEFSEC, DUSP8P5, TESK1, TNK2, IRF2BP1, UNKL, PPIL2, UBTF, ZFTRAF1, ZNF444, NHERF2, RAB40C,
CHCHD10, BRF1, MARK4, ATP5F1D, TOM1, WASH3P, ATG9A, NFATC1, FIZ1, SAFB, SART1, ATN1, PEX14, ASB16, CTDNEP1, CROCC, NPEPL1, JSRP1, RAB11B, FLII, PLCD3, REPIN1, MAP2K2, CNOT3, FHOD1,
FLYWCH1, VAMP2, DENND1A, RGL2, PTOV1, ZNRF1, WBP2, ARAF, RASA4, PRKACA, CAMK2B, RANBP3, ZNF142, RGMA, FAM234A, ZNF282, DUS1L, FAAH, FRS3, PNPLA2, NOXA1, ABTB1, BRD3, STIMATE-MUSTN1, WDR24,
MVB12B, HEXD, MAP3K10, CC2D1A, MAMSTR, FBXW4, XAB2, FAM193B, DMAP1, TMEM175, DNAJC4, BRPF3, CCDC9, CDIP1, FHIP2B, ADD1, CASC3, RXRB, TFEB, AGPAT3, PRCC, ZFAND3, NTF4, PTPA, CNKSR1,
ASCC2, CCDC9B, POM121, TRAPPC9, USP19, SF1, SLC29A2, ASB10, VPS4A, ARHGEF15, MYBBP1A, RASA4B, UBQLN4, ATP2B2, MAP2K3, CBX7, RP11-368J22.2, MAML1, LARP1, EP400, RNF10, GSK3A, GTPBP6, CHMP6, SEMA6C,
RNF220, ZNF276, ENGASE, TLE2, RGP1, CPTP, DCAF15, TELO2, SLC17A7, TBC1D13, MN1, MAP1S, HSPA12B, ZFP41, VPS37C, SUFU, ZNF423, RP11-291L22.9, SF3A1, SOX13, RTEL1-TNFRSF6B, ACTMAP, ZNF710, HIRIP3, SLC6A8

Transcription factor: PRR12 (proline rich 12)
